Female Urogenital Diseases
Rattus norvegicus, Rat Genome Database disease ontology annotations

Pathological processes of the female URINARY TRACT and the reproductive system (GENITALIA, FEMALE).

Identifier: DOID:9002739
Synonyms: Female Genitourinary Disease; Female Genitourinary Diseases; Female Urogenital Disease
Parent terms: is a Female Urogenital Diseases and Pregnancy Complications
Child terms with annotated genes: female reproductive system disease (13575)
Further genes annotated only to more specific terms: 13558
Evidence codes: ISO sequence orthology

Genes annotated directly (18):
- Tp63 (tumor protein p63): ISO from CTD PMID:16002989
- Bmpr1a (bone morphogenetic protein receptor type 1A): ISO from CTD PMID:16002989
- Pax2 (paired box 2): ISO from CTD PMID:16002989
- Timp1 (TIMP metallopeptidase inhibitor 1): ISO from CTD PMID:16002989
- Lhx1 (LIM homeobox 1): ISO from CTD PMID:16002989
- Hoxa11 (homeobox A11): ISO from CTD PMID:16002989
- Lif (LIF, interleukin 6 family cytokine): ISO from CTD PMID:16002989
- Wnt4 (Wnt family member 4): ISO from CTD PMID:16002989
- Amhr2 (anti-Mullerian hormone receptor type 2): ISO from CTD PMID:16002989
- Hoxa13 (homeo box A13): ISO from CTD PMID:16002989
- Msx2 (msh homeobox 2): ISO from CTD PMID:16513791
- Igf1 (insulin-like growth factor 1): ISO from CTD PMID:16002989
- Wnt7a (Wnt family member 7A): ISO from CTD PMID:16002989
- Hoxa10 (homeobox A10): ISO from CTD PMID:16002989
- Emx2 (empty spiracles homeobox 2): ISO from CTD PMID:16002989
- Amh (anti-Mullerian hormone): ISO from CTD PMID:16002989
- Wnt5a (Wnt family member 5A): ISO from CTD PMID:16002989
- Esr1 (estrogen receptor 1): ISO from CTD PMID:16002989
